microRNA set: Gys1
Species: Mus musculus
Database: miEAA, miRTarBase mature

microRNAs (3):
mmu-miR-122-5p, mmu-miR-335-3p, mmu-miR-1251-5p
